positive regulation of intracellular signal transduction (GO:1902533)
Caenorhabditis elegans, WormEnrichr library GO Biological Process 2018

Set type: genes annotated to a Gene Ontology biological process

Genes (39):
- B0252.1 (Protein kinase domain-containing protein)
- daf-25 (Dauer abnormal formation protein 25)
- egl-15 (Myoblast growth factor receptor egl-15;receptor protein-tyrosine kinase)
- egl-4 (cGMP-dependent protein kinase;cGMP-dependent protein kinase egl-4)
- F09A5.2 (Putative tyrosine-protein kinase F09A5.2)
- F09G2.1 (Protein kinase domain-containing protein)
- F11E6.8 (Protein kinase domain-containing protein;Serine-threonine/tyrosine-protein kinase catalytic domain-containing protein)
- F59F5.3 (Protein kinase domain-containing protein)
- flor-1 (Protein kinase domain-containing protein)
- gcy-22 (Receptor-type guanylate cyclase gcy-22)
- hen-1 (HEsitatioN behavior)
- kin-15 (Receptor-like tyrosine-protein kinase kin-15;receptor protein-tyrosine kinase)
- kin-16 (Receptor-like tyrosine-protein kinase kin-16)
- kin-23 (pseudo)
- kin-30 (Protein kinase domain-containing protein)
- kin-36 (Protein kinase domain-containing protein)
- kin-9 (Protein kinase domain-containing protein)
- let-23 (Receptor tyrosine-protein kinase let-23;receptor protein-tyrosine kinase)
- lin-18 (Inactive tyrosine-protein kinase RYK)
- lmtr-2 (Ragulator complex protein LAMTOR2 homolog)
- msp-77 (Major sperm protein 77/79)
- ndk-1 (Nucleoside diphosphate kinase)
- old-1 (Tyrosine-protein kinase receptor old-1)
- old-2 (receptor protein-tyrosine kinase)
- pde-2 (putative 3',5'-cyclic phosphodiesterase pde-2)
- R09D1.12 (Protein kinase domain-containing protein)
- R09D1.13 (Protein kinase domain-containing protein)
- raga-1 (GTP-binding protein)
- ragc-1 (Ras-related GTP-binding protein C)
- rheb-1 (GTP-binding protein Rheb homolog 1)
- rict-1 (RICTOR_N domain-containing protein;Rapamycin-insensitive companion of mTOR domain-containing protein)
- svh-1 (Serine protease svh-1)
- svh-2 (Tyrosine-protein kinase receptor svh-2)
- vab-1 (Ephrin receptor 1)
- ver-1 (Protein ver-1)
- ver-3 (Tyrosine-protein kinase receptor ver-3)
- ver-4 (Tyrosine-protein kinase receptor ver-4)
- W04G5.10 (receptor protein-tyrosine kinase)
- Y50D4B.6 (receptor protein-tyrosine kinase)
